Organism: Macaca mulatta
Source: Gene Ontology annotations
Aspect: biological process
Evidence codes: IEA electronic annotation

Genes annotated directly (2):
- FOXE3 (forkhead box E3): involved in, IEA
- SOX11 (SRY-box transcription factor 11): involved in, IEA

GO term: positive regulation of lens epithelial cell proliferation
Any process that activates or increases the frequency, rate or extent of lens epithelial cell proliferation.
Identifier: GO:2001111
Parent terms: is a positive regulation of epithelial cell proliferation; is a regulation of lens epithelial cell proliferation
Regulates: positively regulates lens epithelial cell proliferation
